VER-246608
Homo sapiens, Probes & Drugs

Targets (4):
- PDK1 (pyruvate dehydrogenase kinase 1): inhibitor; biochemical pActivity 7.46; cellular pActivity 6.24
- PDK2 (pyruvate dehydrogenase kinase 2): inhibitor; biochemical pActivity 7.08
- PDK3 (pyruvate dehydrogenase kinase 3): inhibitor; biochemical pActivity 7.4
- PDK4 (pyruvate dehydrogenase kinase 4): inhibitor; biochemical pActivity 7.04
